Curated Gene Ontology annotations of one organism
Evidence codes: ISS sequence or structural similarity

mitochondrial inner membrane (cellular component, GO:0005743)
- MT-CYB (Cytochrome b): located in, ISS

Organism: Microcebus berthae
